# non-canonical Wnt signaling pathway

Organism: Danio rerio
Source: ZFIN single-gene phenotypes, by affected structure or process
Aspect: biological process

A type of Wnt signaling pathway in which Wnt binding to its receptor on the surface of a target cell results in the by propagation of the molecular signals via effectors other than beta-catenin.

Genes whose perturbation gives this phenotype (1):
- metap2b (methionyl aminopeptidase 2b): (disrupted) WT + MO1-metap2b ZDB-PUB-111011-5

Further genes annotated to more specific terms (6):
- fzd3a (frizzled class receptor 3a)
- ptk7a (protein tyrosine kinase 7a)
- ryk (receptor like tyrosine kinase)
- scrib (scribble planar cell polarity protein)
- sec14l8 (SEC14-like lipid binding 8)
- wnt5b (wingless-type MMTV integration site family, member 5b)

Identifier: GO:0035567
Synonyms: beta-catenin-independent Wnt receptor signaling pathway; non-canonical Wnt receptor signaling pathway; non-canonical Wnt receptor signalling pathway; non-canonical Wnt-activated signaling pathway
Parent terms: is a Wnt signaling pathway
Child terms with annotated genes: Wnt signaling pathway, calcium modulating pathway (3); Wnt signaling pathway, planar cell polarity pathway (3)
